Organism: Rattus norvegicus
Source: Gene Ontology annotations
Aspect: biological process
Evidence codes: ISO sequence orthology

Genes annotated directly (1):
- Zfas1 (ZNFX1 antisense RNA 1): acts upstream of or within, ISO

Further genes annotated to more specific terms (8):
Nol3, Tmbim6, Eno1, Pik3cb, Map2k1, Kdm6a, Pink1, Hyou1

GO term: regulation of hypoxia-induced intrinsic apoptotic signaling pathway
Any process that modulates the frequency, rate or extent of hypoxia-induced intrinsic apoptotic signaling pathway.
Identifier: GO:1903297
Synonyms: regulation of hypoxic stress-induced intrinsic apoptotic signaling pathway; regulation of intrinsic apoptotic signaling pathway in response to hypoxia
Parent terms: is a regulation of intrinsic apoptotic signaling pathway
Regulates: regulates intrinsic apoptotic signaling pathway in response to hypoxia
Child terms with annotated genes: negative regulation of hypoxia-induced intrinsic apoptotic signaling pathway (8)
